Relations of Homo sapiens OTOS in curated interaction databases, through Pathway Commons

OTOS interacts with CCDC125 (IntAct/BioGRID) [PMID 32296183]; CYSRT1 (IntAct/BioGRID) [PMID 32296183]; VAC14 (IntAct/BioGRID) [PMID 32296183].